PCGF6 (polycomb group ring finger 6)
Homo sapiens, TransmiR v3, ChIP-seq

Level 1: binding at a predicted promoter (3):
- hsa-mir-12136
- hsa-mir-10396a
- hsa-mir-3648-2

Level 2: binding at a promoter supported by high-throughput data (1):
- hsa-mir-4485
